Organism: Xenopus laevis
Source: Alliance of Genome Resources disease annotations
Evidence codes: IEA electronic annotation

Associated genes (1):
- tinf2.L (TERF1 (TRF1)-interacting nuclear factor 2 L homeolog): implicated via orthology, IEA based on TINF2 (Hsa)

Disease: Revesz syndrome
A dyskeratosis congenita that has material basis in a mutation of the TINF2 gene on chromosome 14q12.
Identifier: DOID:0070026
Synonyms: DKCA5; dyskeratosis congenita, autosomal dominant 5; exudative retinopathy with bone marrow failure; Revesz Debuse syndrome
Parent terms: is a syndrome; is a Autosomal Dominant Dyskeratosis Congenita; is a Metabolic Bone Diseases
